Impedance of whole body 23106 raw
Homo sapiens, Enrichr library UK Biobank GWAS v1

Set type: genes mapped to variants associated with a trait
Resource: https://www.ukbiobank.ac.uk/tag/gwas/

Genes (746):
ABCG2, ABHD17C, ABL1, ACACA, ACAN, ACAT1, ACVR2B, ADAM7, ADAMTS10, ADAMTS14, ADAMTS17, ADAMTS3, ADAMTS6, ADAMTS8, ADAMTSL3, ADAMTSL4, ADARB2, ADCY9, ADGRD1, ADGRG6, ADGRL4, ADM, ADRA1B, AFF3, AGAP1,
AHSP, AIFM1, AKAP6, AKNA, AKR1C8, ALAS1, ALKAL2, ALPK1, AMIGO2, AMPD3, ANAPC1, ANAPC10, ANAPC4, ANGPTL7, ANKRD26, ANKRD31, ANKS1A, ANKS1B, ANO1, ANTXR1, AOC1, AP1S1, APOL3, APPL2, ARFGAP2,
ARHGAP21, ARHGEF26, ARHGEF40, ARID5B, ARL15, ARMCX2, ARSJ, ASCC3, ASXL2, ASXL3, ATAD2B, ATF1, ATP13A2, ATP2B1, ATP5MC3, ATXN2, AUTS2, AVIL, AZGP1, BABAM2, BAG6, BANK1, BAZ1A, BCAN, BCAR1,
BCL11B, BCL7B, BCL7C, BDNF, BEND5, BIN1, BLK, BLNK, BMP2, BNC2, BOP1, BRD10, BRINP3, BSN, C11ORF48, C11orf65, C12orf42, C14orf39, C17orf67, C19orf73, C3orf18, CABCOCO1, CACNA1A, CACNA1D, CACNA1S,
CACNB2, CADM1, CADM2, CADPS, CALCR, CAMK1G, CAST, CASZ1, CBFA2T2, CBX8, CCDC13, CCDC146, CCDC92, CCL28, CCN1, CCND1, CCND2, CCND3, CCNE1, CCNL1, CCR3, CD2AP, CDC42EP3, CDH9, CDK8,
CDKN3, CELF4, CENPW, CEP120, CES3, CFAP61, CHMP3, CITED2, CKB, CLYBL, CMIP, CNBD2, CNEP1R1, CNNM2, CNOT9, COBLL1, COG4, COL11A1, COL1A2, COL2A1, COL5A2, COL8A2, COL9A3, COLEC11, COMMD6,
COQ10B, COQ8A, CPA4, CPNE4, CPO, CPS1, CPZ, CRAMP1, CREB3L2, CRHR1, CSGALNACT2, CSHL1, CUX2, CXXC4, CXXC5, CYBRD1, CYP21A2, CYP2C19, CYP2C9, DACH2, DAGLA, DAP3, DCAF4L2, DCDC1, DCP1A,
DDC, DELEC1, DGKB, DGLUCY, DIO2, DIP2B, DIRC3, DLC1, DLEU7, DLGAP1, DLGAP4, DNAJB4, DNASE1L1, DNM2, DOC2A, DOCK3, DPF3, DPY19L1, DYM, DYNC2H1, EBF1, EDNRB, EEF1B2, EFEMP1, EFEMP2,
EFL1, EFNA5, EFR3B, EIF2S2, EIF5A2, ELOVL3, ELP4, EPB41L4B, ERBB4, ERCC6L2, ERI1, ETV5, EVI5, EXD3, FABP2, FAIM2, FAM9B, FAN1, FANCE, FANCL, FARS2, FBLN2, FBXL17, FBXO4, FER,
FGF9, FGFR2, FGFR4, FHIT, FIGN, FLG, FLT3, FOXF1, FOXJ2, FOXO3, FOXO6, FOXP1, FTO, FUBP1, GAB2, GALR1, GAPVD1, GATA4, GATB, GATM, GBA1, GBE1, GBF1, GCKR, GGPS1,
GHR, GIPR, GJB7, GMDS, GNAQ, GNB1, GNGT1, GNL3, GNPDA2, GOLPH3L, GON4L, GPC1, GPR26, GPR52, GPRC5B, GRID1, GRIN2A, GRP, GTF2I, GYPA, H2AZ1, H4C8, H6PD, HAPLN4, HAS3,
HAUS6, HBEGF, HCRTR2, HDAC3, HDAC9, HECTD4, HEY2, HHIP, HINT1, HIP1, HLA-A, HLA-B, HLA-DQA2, HLA-DRA, HLX, HMGA2, HNF4G, HNRNPD, HNRNPK, HOXA13, HOXB9, HOXC6, HOXD1, HPGDS, HS6ST3,
HSD17B12, HSPD1, HUWE1, ICE1, IFT140, IFT56, IGF1, IGF2, IGFBP3, IGLON5, IKZF4, IL13RA1, INKA2, INSR, IP6K2, IPO7, IPO9, IQCN, IRS1, ITGB5, ITGB8, ITIH3, JADE2, JAG1, JAZF1,
JPH2, JUND, KANSL1, KAT2B, KCNA4, KCNE4, KCNH2, KCNJ11, KCNK17, KCNK2, KCNN2, KCNQ1, KCNU1, KDM1B, KDM3B, KIF1B, KIT, KLF12, KLF16, KLHL20, KLHL25, KLHL3, KPNA3, KRTAP4-11, KRTAP4-9,
KTN1, L3MBTL3, LAPTM4A, LBR, LEPR, LEPROT, LIMA1, LIN28B, LINC01118, LINC01549, LINGO2, LMOD1, LMX1B, LNX1, LOXL1, LOXL4, LPAR1, LRFN2, LRRC37A2, LRRC4B, LRRC53, LRRC8E, LTBP1, LYPLAL1, MACF1,
MACROH2A1, MAP1LC3A, MAP2K3, MAP2K5, MAP2K7, MAU2, MBNL1, MC4R, MCL1, MCTP2, ME3, MED20, MED25, MEF2C, MEGF10, METTL15, MGA, MLLT10, MLXIPL, MMP14, MMP16, MMP24, MOK, MPDZ, MPPED2,
MROH8, MSI1, MSL2, MSRA, MST1R, MSX1, MTCL3, MTMR11, MUC22, MYO9B, MYOM3, NADK, NAV3, NBL1, NBPF3, NCOR2, NCR3LG1, NEB, NEDD1, NEGR1, NEK4, NEK6, NF1, NIPBL, NOC3L,
NOL8, NOTCH4, NPBWR2, NPEPPS, NPR3, NSD3, NSUN3, NT5DC1, NTNG1, NUDT3, NUDT6, NYAP1, NYNRIN, OBP2B, OBSCN, OMD, ONECUT1, OPHN1, OPTC, OR4D1, OSR1, OTUD4, OTUD7B, PA2G4, PACRG,
PAM, PAPPA, PARD3, PARD3B, PASK, PC, PCBP1, PCDH17, PCDH7, PCSK5, PCTP, PDCL2, PDE1A, PDE5A, PDLIM5, PEAK1, PEPD, PFKFB4, PGPEP1L, PHC1, PHC2, PHF2, PHOSPHO1, PIGU, PIK3R1,
PINX1, PIP4K2A, PIP5K1A, PITPNM2, PITX2, PJA1, PKD1, PKD2L1, PLA2G6, PLAG1, PLCD3, PLCH2, PLCL1, PLPP3, PMF1-BGLAP, PNPLA2, POC5, POLR1C, POM121C, POU2F1, POU3F3, POU6F2, PPARD, PPARG, PPP1R37,
PPP1R3A, PPP2R3A, PPP2R5A, PPP6R3, PRDM13, PRICKLE1, PRIM1, PRKD1, PRLR, PRMT7, PRR14L, PRRC2B, PRRX1, PRTFDC1, PSMA5, PSMD2, PTBP2, PTCD2, PTCH1, PTOV1, PTPN13, PTPN14, PXDN, QARS, QSOX2,
R3HCC1L, RAB18, RAD52, RALY, RALYL, RANBP6, RAP2C, RAPGEF6, RARB, RARRES2, RASGRF1, RBBP6, RBFOX1, RBM19, RBM26, RBM39, RBMS1, RBPJ, RC3H1, RCC1L, REEP3, RELN, REST, REV1, RHCG,
RHOBTB1, RIBC2, RIN3, RIPOR1, RMI1, RNF144B, RNF180, RNF185, ROBO1, ROR1, ROR2, RP9, RPLP1, RPS10, RPS20, RPS6KA5, RPS6KA6, RPTOR, RSL24D1, RTEL1, RTL9, RUNX2, RYK, RYR2, SATB2,
SBF2, SCAPER, SCARF2, SDCBP, SEC16B, SEC61B, SELENOP, SEMA3F, SEMA4G, SERPINA1, SERPINH1, SGCZ, SGO1, SH2B3, SH3GL1, SH3PXD2A, SIM2, SKOR2, SLA2, SLC12A2, SLC15A5, SLC16A9, SLC26A8, SLC27A6, SLC2A2,
SLC30A10, SLC35G2, SLC38A2, SLC4A1, SLCO1A2, SLF2, SLIT3, SMAD3, SMAD6, SMARCAD1, SMARCC1, SMG6, SMOC1, SND1, SNX14, SNX32, SOAT1, SOCS2, SOX6, SPATA19, SPEG, SPRED1, SPRY4, SPSB1, SPTBN2,
SQOR, SREBF2, ST3GAL6, ST7L, STAG1, STAU2, STC2, STIM2, STK35, STRA6, STXBP6, SUGCT, SUPT3H, SURF6, SYTL4, TACR3, TANGO2, TBX15, TBX3, TCF4, TEAD1, TENT4B, TET1, TET2, TEX10,
TFAP2B, THADA, THBS3, THBS4, THSD4, TIMP2, TLCD3B, TLE3, TLN2, TMC5, TMED7, TMEM161B, TMEM18, TMEM182, TMEM38B, TNKS, TNP1, TNRC6B, TP53, TRIM36, TRPM3, TSC22D2, TSPAN3, TSPAN4, TSPAN6,
TSPAN9, TTC34, TTC39A, UBAP2, UBE2D3, UBE2G1, UBE4B, UBXN6, ULK4, UNC5D, UNC79, UNCX, UPK3B, UQCC1, UQCC2, UQCC3, USP10, USP11, USP35, USP4, USP47, VCAN, VEGFC, VGLL4, VIL1,
VIRMA, VRK2, VSTM2L, WBP1L, WDR72, WDR81, WIPF1, WNK1, WNT1, WNT2B, WNT3, WSCD2, WWOX, XKR6, XPC, XRN2, YES1, YTHDF3, YWHAQ, ZBTB10, ZBTB46, ZBTB7B, ZC3H4, ZC3H7B, ZDBF2,
ZFAT, ZFP36L2, ZFP64, ZFYVE27, ZHX3, ZIC3, ZMYM4, ZNF121, ZNF354C, ZNF366, ZNF423, ZNF469, ZNF503, ZNF536, ZNF560, ZNF629, ZNF652, ZNF800, ZRANB1, ZSCAN2, ZSWIM6
